ARID3A (AT-rich interaction domain 3A)
Homo sapiens, ChEA3 tissue library, adipose

Content: genes co-expressed with the factor in samples of this tissue

Co-expressed genes (300):
MIXL1, CPEB1, SYT14, RP11-480O10.2, CTD-2369P2.10, RP5-994D16.11, ASB15, CTSLP2, AC073055.2, RP11-350G24.2, ADH6, RP11-334E6.2, KIAA1210, RPS2P45, RP11-93O17.2, RP11-473P24.2, AMER3, ANKS1B, PCNX2, FAM110B, SKIDA1, TOX4, SLC3A1, FAM234B, HMGN1P14,
RIPPLY3, PDGFA, SHOX, ZNF578, RP11-628J14.1, LRRC4C, CELF4, DLX6, ZNF570, GJD2, LLNLF-187D8.1, RUNX3, CYP1A2, ONECUT2, PITX1, EYA1, RPS3AP46, MARVELD3, TRIM41, SPATA17, UBTFL9, PAK3, PCDHB9, ERCC4, MOGAT3,
HEPACAM, CCNI2, CDH7, IL5RA, RP4-569D19.5, GABBR2, RAD52, GPR35, ZNF527, GCNT4, OSBPL6, GRM3, RAD51C, SPATA4, ZNF284, ZNF66, COA6, CNKSR2, SLITRK5, PPARA, GINS4, ZNF100, PCDHB1, RND2, EPPK1,
RP11-617J18.1, EEF1A1P14, KXD1, MS4A10, ZNF414, MEMO1, SENP2, GPR85, SDC3, AC000367.1, OCLN, SLC17A8, RP11-503N18.5, DNMT3A, RAB12, RP11-43P5.1, RP11-229P13.2, AC091493.1, LRRC69, STRIP2, C16orf54, SRCIN1, ZNF70, PRRT2, MPZL3,
HNF1B, AFMID, KBTBD7, CEP41, BCDIN3D, FGD1, KSR2, CD47, FGF18, CNR2, PDZD7, CACNG2, LIPH, NUDT6, PAX1, GDPGP1, MIR1915HG, CTD-2062F14.2, SYT12, SLC15A1, PLCE1, ZNF280B, RPGRIP1, CELF5, NPAS3,
SLC41A2, BMPR1B, PRLHR, PGBD4, AMMECR1, CFAP157, CDC42SE1, HINFP, ZNF268, KAT7, NPFFR1, MYOG, TRIM72, CAMK2B, WDR31, COMMD4, TIAL1, PRRG3, SHISA2, GBP1P1, ANK3, KCNJ3, PCDHA5, MIMS1, MYO3B,
TNFRSF13C, ZDHHC2, ELAVL3, AL513523.1, AL513523.2, INTS6, HAUS5, TRIM59, PARD6B, RP11-113I24.1, PIGX, DCLRE1C, PPM1N, FANK1, CYCSP35, CPNE5, TBR1, ZNF688, TIMM50, RP11-38O23.4, ALG14, RSRC1, SLC30A7, AHDC1, NTNG1,
METTL2A, B3GAT2, APOBEC3D, KPNB1, SLC60A2P1, SUZ12P1, KLLN, MMACHC, H4C15, KCNMB4, GRIN2A, WNT3, LANCL3, SRSF6, U2AF1L4, PPIL6, DPF3, CHST5, LRRC37A, MYO15A, ZSWIM1, PTGIR, TBC1D7, KCNJ2, STK31,
GPATCH2, SHROOM1, NMD3, ZNF652, PCSK6, RIC3, KAT8, EMX2, SLX4IP, FGF8, TMPRSS3, ZNF836, EGLN3, RNASEH2B, KICS2, CDKL1, CDKAL1, MRPS23, SLC26A4, CACNA1A, BTBD9, BTBD7P1, WDR36, NCALD, RALYL,
CDIN1, PXMP4, ZBTB20, RHD, CCR4, MIA2, ZNF286B, FAM76A, SLC25A48, VRK3, MAFF, PLEKHA3, METTL9, SLC35F1, KCNMB1, MTHFD2P1, RP11-217O12.1, FAM110D, EFR3B, PAX5, SCUBE1, ETFBKMT, RP11-354K4.1, RBM41, TFAP2C,
ZNF333, PIAS2, PPIAL4G, DPP6, SAMD12, REX1BD, PCDHGA10, NT5DC3, RUNDC1, SYCP3, WDR43, DNASE1, PIGR, SERAC1, BIRC5, RBM23, ATP1B2, TNFSF13B, ZNF546, CD3G, TTLL5, SCYL3, HACE1, MARVELD2, TBX5,
TRIM38, FBXL17, ZNG1E, CENPQ, MYO9A, DCUN1D3, CD226, SLC14A1, ACSL6, ACVR2A, GPR157, CSMD1, CNDP1, TTC39C, HDAC9, EFCAB11, VDAC1P8, BROX, SFI1, USP49, PCDH17, HSPA1B, FBXO21, ARL4A, CNNM2
